Organism: Sus scrofa
Source: Gene Ontology annotations
Aspect: biological process
Evidence codes: IEA electronic annotation

Genes annotated directly (1):
- RFTN1 (raftlin, lipid raft linker 1): involved in, IEA

GO term: positive regulation of growth rate
Any process that increases the rate of growth of all or part of an organism.
Identifier: GO:0040010
Synonyms: up regulation of growth rate; up-regulation of growth rate; upregulation of growth rate
Parent terms: is a regulation of growth rate; is a positive regulation of growth
